Organism: Mus musculus
Source: MSigDB 2026.2.Mm, GO biological process

Members (27):
Kit, Kifc3, Popdc2, Camsap3, Srf, Dsp, Thbs2, Dsc3, Serpinb8, Thbs3, Popdc3, Dsg1b, Svep1, Ihh, Ctnna1, Plekha7, Vcl, Pkp3, Dsc2, Itgb5, Thbs4, Cyp1b1, Dsg1c, Popdc1, Dsg1a,
Ccn3, Thbs1

Gene list: GOBP_EPITHELIAL_CELL_CELL_ADHESION
epithelial cell-cell adhesion
Exact source: GO:0090136
